Organism: Homo sapiens
Source: miEAA, NPInter mature

microRNAs (1):
- hsa-miR-1271-3p

microRNA set: PLA2G6
